# GTF2IRD1 (GTF2I repeat domain containing 1)

Organism: Homo sapiens
Source: ChEA3 tissue library, prostate
Content: genes co-expressed with the factor in samples of this tissue

Co-expressed genes (300):
CCDC120, ELF3, GGT6, PLEKHM1, C6orf132, TEAD3, SMIM5, PRKD2, DTX2, NR1D1, RAPGEFL1, GRB7, ZNF750, FHIP2B, WHAMM, DUOX1, TMPRSS4, NECTIN4, MYO18A, TPCN1, ARRDC2, UPK3BP1, PML, KIAA0513, A4GALT,
PRSS22, PIK3IP1, DUOX2, PPP1R15A, RDH13, LIPH, SDCBP2, FA2H, SPIRE2, SH3BP2, SRC, GABRR2, B4GALNT3, TSPAN14, RNF39, KRT23, CLDN4, BICRA, EPS8L1, ARHGAP27, PTPRH, MYO9B, WFDC2, MUC20P1, PPL,
ARHGAP23, RGS12, PIM1, C15orf62, PLEKHA7, APBA3, DTX4, HCG4P11, EPHX3, APOL1, AC011513.3, PLEKHM1P1, DUOXA2, TGM5, RHBDF1, GRHL3, BICDL2, MYH14, B3GNT8, TRIM8, ANKLE2, DEDD2, DUOXA1, SEMA3B, FAM193B,
SYMPK, TACSTD2, MRNIP, CBLC, SIN3B, FOXI2, SDHAP2, KRT4, DTX2P1, HCG4B, CH17-431G21.1, KRT13, INSYN1, FOXN1, PNPLA2, NCCRP1, PPARD, RP11-314N13.10, CYP2B7P, DEFB1, PPP1R13L, MAP3K8, KMT2B, PKD1P6, CAPN14,
MED25, KRT17P1, AC234582.2, LRCH4, KRT16P3, CXCL16, VGLL1, TPSP2, CRYBG2, GTPBP1, MUC20, TRIM31, SNX33, SMAD3, PHLPP1, EEIG1, TRAF3IP2, RGMA, CEACAM5, CYTH1, KHNYN, TJP2, ZSWIM4, MARK4, DOCK6,
SPNS2, NOTCH3, TBX6, HSPA1B, AC015688.3, HAPLN3, CYP2A6, GAK, RP11-274B21.3, SMURF1, DLGAP4, CYP2AB1P, GRHL1, BHLHE40, TNFAIP2, HCG4P3, PADI1, ICOSLG, TAPBP, CX3CL1, DENND2C, ZNF219, SAMD4B, KRT17P2, TTC9,
SH3PXD2B, CIC, TCF25, HDAC7, SLC8B1, RHOV, EVA1C, KCND1, AMN, ACHE, RAB11FIP1, PCDH1, GPX2, ETS2, APOBEC3A, WDR59, MYO5B, NECTIN2, FOXP4, RAI1, VILL, EPHB3, MUC4, RHCG, PHLDB3,
TEP1, IFFO2, DUSP5, TBC1D17, IL4R, FBRS, KMT5C, GARIN4, PHF1, ADM, AC069513.1, CEACAM7, ALOX12, MINK1, TICAM1, HLA-E, CLCA4, CYP3A5, PKD1P1, ABTB2, AUTS2, CYTH2, HLA-G, CXCL17, STAT6,
MAPK8IP3, HCG4P8, OVOL1, TRIM29, ARHGAP26, RASSF5, PLXNB2, PLCD3, ZC3H12A, BCL3, PGLYRP3, SGPP2, KLF4, TNRC18, SH3TC1, FOSL2, MLLT6, PLA2G4B, PDLIM4, SCGB1A1, CEACAM6, BAIAP2L1, MNT, RP11-192H23.4, PLEKHG6,
GABRP, ZBTB7C, BRD4, HDAC5, RAPGEF1, RP11-231C14.4, KRT78, UPK3B, MYZAP, TRIP10, ZSCAN18, KRT19P1, NLRC5, ZNF385A, POU5F1, ACOX3, ZMIZ2, AMPD3, EXD3, TYMP, CD7, GPRC5A, ALDH1L1, AHDC1, LCN1P1,
PIK3C2B, JUN, ULK1, MLXIP, ITPRIP, CLK3, DMWD, CYP4F11, JUNB, MBD6, BICD1P1, NR6A1, STAT5A, GABRE, GCNT3, MXD1, SRPX2, ASS1, RELB, ZFP36L1, RNF213, AKR1C1, KPNA7, SLC25A28, SECTM1,
HSPA1A, MAU2, TJAP1, EHMT1, ARHGEF10L, EGFL8, TSC22D4, PLAAT2, NEURL3, GBP2, SIK3, ZBTB7A, SCNN1A, HSPA6, B3GNT3, FHIP1A, AKR1C2, RP11-274B21.4, TUBGCP6, MAN2C1, MUC21, GCOM1, PKD1, EGR4, PIM3
